# CACAUAC

Organism: Rattus norvegicus
Source: miEAA, miRBase Seed family mature

microRNAs (1):
- rno-miR-1-5p
